Organism: Mus musculus
Source: miEAA, miRTarBase mature

microRNAs (2):
mmu-miR-15a-5p mmu-miR-340-5p

microRNA set: Fopnl
